microRNA set: negative regulation of cell adhesion involved in sprouting angiogenesis (GO:0106089)
Species: Homo sapiens
Database: miEAA, GO Annotations indirect mature

microRNAs (23):
hsa-miR-3680-3p, hsa-miR-4289, hsa-miR-107, hsa-miR-30e-5p, hsa-miR-6818-5p, hsa-miR-27b-3p, hsa-miR-30a-5p, hsa-miR-7156-3p, hsa-miR-1301-3p, hsa-miR-6516-5p, hsa-miR-450b-5p, hsa-miR-103a-3p, hsa-miR-507, hsa-miR-30d-5p, hsa-miR-30c-5p, hsa-miR-129-5p, hsa-miR-27a-3p, hsa-miR-5047, hsa-miR-6507-3p, hsa-miR-2114-5p, hsa-miR-557, hsa-miR-147a, hsa-miR-30b-5p
